Compound: NICARDIPINE
Species: Homo sapiens
Database: Probes & Drugs

Targets (90):
- ABCB1 (ATP binding cassette subfamily B member 1): biochemical pActivity 5.65; cellular pActivity 5.22
- ABCB11 (ATP binding cassette subfamily B member 11): biochemical pActivity 5.1; cellular pActivity 5.1
- ABCB1A: cellular pActivity 5.6
- ABCB1B: cellular pActivity 5.1
- ABCC4 (ATP binding cassette subfamily C member 4 (PEL blood group)): cellular pActivity 4.06
- ABCG2 (ATP binding cassette subfamily G member 2 (JR blood group)): cellular pActivity 5.05
- ADORA1 (adenosine A1 receptor): biochemical pActivity 4.71
- ADORA2A (adenosine A2a receptor): biochemical pActivity 4.2
- ADORA3 (adenosine A3 receptor): antagonist; biochemical pActivity 5.5; cellular pActivity 5.49
- ADRA1A (adrenoceptor alpha 1A): biochemical pActivity 5.44
- ADRA1B (adrenoceptor alpha 1B): biochemical pActivity 5.44
- ADRA1D (adrenoceptor alpha 1D): biochemical pActivity 5.44
- ADRA2A (adrenoceptor alpha 2A): biochemical pActivity 5.85
- ADRA2B (adrenoceptor alpha 2B): biochemical pActivity 5.85
- ADRA2C (adrenoceptor alpha 2C): biochemical pActivity 5.85
- AMPC: biochemical pActivity 4.7
- BLM (BLM RecQ like helicase): biochemical pActivity 4.55
- CACNA1A (calcium voltage-gated channel subunit alpha1 A): inhibitor
- CACNA1B (calcium voltage-gated channel subunit alpha1 B): inhibitor
- CACNA1C (calcium voltage-gated channel subunit alpha1 C): biochemical pActivity 8.82
- CACNA1D (calcium voltage-gated channel subunit alpha1 D): biochemical pActivity 8.82
- CACNA1E (calcium voltage-gated channel subunit alpha1 E): inhibitor
- CACNA1F (calcium voltage-gated channel subunit alpha1 F): blocker; drug target
- CACNA1G (calcium voltage-gated channel subunit alpha1 G): inhibitor
- CACNA1H (calcium voltage-gated channel subunit alpha1 H): inhibitor
- CACNA1I (calcium voltage-gated channel subunit alpha1 I): inhibitor
- CACNA1S (calcium voltage-gated channel subunit alpha1 S): biochemical pActivity 8.82
- CACNA2D1 (calcium voltage-gated channel auxiliary subunit alpha2delta 1): inhibitor
- CACNA2D2 (calcium voltage-gated channel auxiliary subunit alpha2delta 2): inhibitor
- CACNA2D3 (calcium voltage-gated channel auxiliary subunit alpha2delta 3): inhibitor
- CACNA2D4 (calcium voltage-gated channel auxiliary subunit alpha2delta 4): inhibitor
- CACNB1 (calcium voltage-gated channel auxiliary subunit beta 1): inhibitor
- CACNB2 (calcium voltage-gated channel auxiliary subunit beta 2): inhibitor
- CACNB3 (calcium voltage-gated channel auxiliary subunit beta 3): inhibitor
- CACNB4 (calcium voltage-gated channel auxiliary subunit beta 4): inhibitor
- CACNG1 (calcium voltage-gated channel auxiliary subunit gamma 1): inhibitor
- CACNG2 (calcium voltage-gated channel auxiliary subunit gamma 2): inhibitor
- CACNG3 (calcium voltage-gated channel auxiliary subunit gamma 3): inhibitor
- CACNG4 (calcium voltage-gated channel auxiliary subunit gamma 4): inhibitor
- CACNG5 (calcium voltage-gated channel auxiliary subunit gamma 5): inhibitor
- CACNG6 (calcium voltage-gated channel auxiliary subunit gamma 6): inhibitor
- CACNG7 (calcium voltage-gated channel auxiliary subunit gamma 7): inhibitor
- CACNG8 (calcium voltage-gated channel auxiliary subunit gamma 8): inhibitor
- CALM1 (calmodulin 1): other
- CALM2 (calmodulin 2): other
- CALM3 (calmodulin 3): other
- CHRM1 (cholinergic receptor muscarinic 1): antagonist; biochemical pActivity 5.12; cellular pActivity 5.91
- CHRM2 (cholinergic receptor muscarinic 2): antagonist; biochemical pActivity 6.37
- CHRM3 (cholinergic receptor muscarinic 3): antagonist
- CHRM4 (cholinergic receptor muscarinic 4): antagonist
- CHRM5 (cholinergic receptor muscarinic 5): antagonist
- CYP1A2 (cytochrome P450 family 1 subfamily A member 2): biochemical pActivity 4.84
- CYP2C19 (cytochrome P450 family 2 subfamily C member 19): biochemical pActivity 5.39
- CYP2C8 (cytochrome P450 family 2 subfamily C member 8): biochemical pActivity 5.81
- CYP2C9 (cytochrome P450 family 2 subfamily C member 9): biochemical pActivity 6.55
- CYP2D6 (cytochrome P450 family 2 subfamily D member 6 (gene/pseudogene)): biochemical pActivity 5.32
- CYP2J2 (cytochrome P450 family 2 subfamily J member 2): biochemical pActivity 5.77
- CYP3A4 (cytochrome P450 family 3 subfamily A member 4): biochemical pActivity 6.1
- DRD1 (dopamine receptor D1): biochemical pActivity 5.72
- DRD3 (dopamine receptor D3): biochemical pActivity 5.43
- FTL (ferritin light chain): biochemical pActivity 4.88
- GMNN (geminin DNA replication inhibitor): biochemical pActivity 4.65
- HIF1A (hypoxia inducible factor 1 subunit alpha): biochemical pActivity 4.9
- HTR1A (5-hydroxytryptamine receptor 1A): biochemical pActivity 5.66
- KCNA4 (potassium voltage-gated channel subfamily A member 4): blocker; biochemical pActivity 6.1
- KCNH2 (potassium voltage-gated channel subfamily H member 2): biochemical pActivity 5.5
- LMNA (lamin A/C): biochemical pActivity 5.25
- MAPK1 (mitogen-activated protein kinase 1): biochemical pActivity 4.65
- MAPT (microtubule associated protein tau): biochemical pActivity 4.85
- MDH1 (malate dehydrogenase 1): biochemical pActivity 4.3
- MTOR (mechanistic target of rapamycin kinase): cellular pActivity 4.63
- NFKB1 (nuclear factor kappa B subunit 1): biochemical pActivity 5.05
- NFO: biochemical pActivity 4.65
- NORA: biochemical pActivity 4.64
- NPSR1 (neuropeptide S receptor 1): biochemical pActivity 5.3
- OPRM1 (opioid receptor mu 1): biochemical pActivity 5.13
- PDE1A (phosphodiesterase 1A): inhibitor
- PDE1B (phosphodiesterase 1B): inhibitor
- PDE4A (phosphodiesterase 4A): biochemical pActivity 5.07
- PGR (progesterone receptor): biochemical pActivity 5.82
- PMP22 (peripheral myelin protein 22): biochemical pActivity 4.32
- SCN5A (sodium voltage-gated channel alpha subunit 5): cellular pActivity 5.12
- SLC29A1 (solute carrier family 29 member 1 (Augustine blood group)): biochemical pActivity 5.27
- SLC6A2 (solute carrier family 6 member 2): biochemical pActivity 6.4
- SLC6A3 (solute carrier family 6 member 3): biochemical pActivity 5.56
- SLC6A4 (solute carrier family 6 member 4): biochemical pActivity 4.67
- TBXA2R (thromboxane A2 receptor): cellular pActivity 5.31
- THPO (thrombopoietin): biochemical pActivity 4.9
- TP53 (tumor protein p53): biochemical pActivity 4.7
- TRPA1 (transient receptor potential cation channel subfamily A member 1): cellular pActivity 6.3
